Organism: Danio rerio
Source: FishEnrichr library GO Molecular Function 2018
Set type: genes annotated to a Gene Ontology molecular function

Genes (16):
- uvssa (UV-stimulated scaffold protein A)
- cdc73 (cell division cycle 73, Paf1/RNA polymerase II complex component, homolog (S. cerevisiae))
- znf326 (zinc finger protein 326)
- smyd2a (SET and MYND domain containing 2a)
- elof1 (elongation factor 1)
- supt4h1 (SPT4 homolog, DSIF elongation factor subunit)
- waca (WW domain containing adaptor with coiled-coil a)
- gtf2e1 (general transcription factor IIE subunit 1)
- ctr9 (CTR9 component of Paf1/RNA polymerase II complex)
- elp4 (elongator acetyltransferase complex subunit 4)
- llph (LLP homolog, long-term synaptic facilitation factor)
- paf1 (PAF1 homolog, Paf1/RNA polymerase II complex component)
- smyd2b (SET and MYND domain containing 2b)
- recql5 (RecQ helicase-like 5)
- rtraf (RNA transcription, translation and transport factor)
- pcf11 (PCF11 cleavage and polyadenylation factor subunit)

Gene list: basal RNA polymerase II transcription machinery binding (GO:0001099)
